congenital nonspherocytic hemolytic anemia 6
Xenopus laevis, Alliance of Genome Resources disease annotations

A congenital nonspherocytic hemolytic anemia a mild form of glutathione synthetase deficiency characterized by hemolytic anemia and deficiency in GSH that is limited to the red blood cells, with nucleated cells able to maintain normal or near normal expression levels that has material basis in homozygous or compound heterozygous mutation in GSS on chromosome 20q11.22.

Identifier: DOID:0112252
Synonyms: CNSHA6; glutathione synthetase deficiency of erythrocytes; glutathione synthetase deficiency without 5-oxoprolinuria; GSSDE; hemolytic anemia due to glutathione synthetase deficiency; hemolytic anemia due to glutathione synthetase deficiency of erythrocytes
Parent terms: is a autosomal recessive disease; is a glutathione synthetase deficiency; is a congenital nonspherocytic hemolytic anemia
Evidence codes: IEA electronic annotation

Associated genes (1):
- gss.L (glutathione synthetase L homeolog): implicated via orthology, IEA based on GSS (Hsa)
